GO term: negative regulation of death-inducing signaling complex assembly
Species: Rattus norvegicus
Database: Gene Ontology annotations
Description: Any process that stops, prevents or reduces the frequency, rate or extent of death-inducing signaling complex assembly.
Identifier: GO:1903073
Synonyms: down regulation of DD-mediated complex assembly; down regulation of death domain-mediated complex assembly; down regulation of death domain-mediated complex assembly involved in extrinsic apoptotic pathway; down regulation of death-inducing signaling complex assembly; down regulation of death-inducing signaling complex formation; down regulation of death-inducing signalling complex assembly
Parent terms: is a negative regulation of protein-containing complex assembly; is a regulation of death-inducing signaling complex assembly; is a negative regulation of extrinsic apoptotic signaling pathway
Regulates: negatively regulates death-inducing signaling complex assembly
Aspect: biological process
Evidence codes: IDA direct assay; ISO sequence orthology

Genes annotated directly (2):
- Park7 (Parkinsonism associated deglycase): involved in, ISO
- Nol3 (nucleolar protein 3): involved in, IDA PMID:12191471; IDA PMID:15383280
